# phosphoric diester hydrolase activity

Organism: Danio rerio
Source: Gene Ontology annotations
Aspect: molecular function
Evidence codes: IBA biological aspect of ancestor; IEA electronic annotation

Catalysis of the hydrolysis of a phosphodiester to give a phosphomonoester and a free hydroxyl group.

Genes annotated directly (3):
- apex1 (apurinic/apyrimidinic endodeoxyribonuclease 1): enables, IBA
- smpdl3a (sphingomyelin phosphodiesterase acid like 3A): enables, IBA
- smpdl3b (sphingomyelin phosphodiesterase acid like 3B): enables, IBA

Genes annotated directly: enables, IEA (55):
gdpd1 gdpd2 gdpd4a gdpd4b gdpd5a gdpd5b gpcpd1 mppe1 pde10a pde11a pde11al pde1a pde1ca pde1cb pde2a pde3a pde3b pde4a pde4ba pde4bb pde4ca pde4cb pde4d pde5aa pde5ab
pde6a pde6b pde7a pde8a pde8b pde9aa pde9ab pde9ac plcb1 plcb1l plcb2 plcb3 plcb4a plcb4b plcd1b plcd3a plcd3b plcd4a plcd4b plce1 plch1 plch2a plch2b plcl1 plcl2
plcxd1.1 si:ch211-260p9.3 si:dkey-219c10.4 smpd5 tdp1

Genes annotated directly: enables, IEA; IBA (8):
gdpd3b, plcxd1.2, plcxd2, plcxd3, si:dkey-152b24.6, si:dkey-152b24.7, si:dkey-266f7.9, zgc:112023

Further genes annotated to more specific terms (22):
adprm, cnp, enpp7.1, enpp7.2, fan1, ficd, mpped1, napepld, notum1a, pde6ha, phospho1, pld1a, pld1b, pld2, pld6, si:ch211-168k14.2, smpd1, smpd2a, smpd2b, smpd4, tdp2a, tdp2b

Identifier: GO:0008081
Parent terms: is a phosphoric ester hydrolase activity
Child terms with annotated genes: cyclic-nucleotide phosphodiesterase activity (30); phosphodiesterase I activity (1); C-type glycerophospholipase activity (20); D-type glycerophospholipase activity (7); sphingomyelin phosphodiesterase activity (9); glycerophosphodiester phosphodiesterase activity (8); protein adenylylhydrolase activity (1); glycerophosphocholine phosphodiesterase activity (1); alkylglycerophosphoethanolamine phosphodiesterase activity (1); GPI-mannose ethanolamine phosphate phosphodiesterase activity (1); tyrosyl-DNA phosphodiesterase activity (3); phosphodiesterase activity, acting on 3'-phosphoglycolate-terminated DNA strands (1)
